Organism: Homo sapiens
Source: Enrichr library Virus-Host PPI P-HIPSTer 2020
Set type: human proteins that interact, or are predicted to interact, with a virus or viral protein
Resource: http://phipster.org/

Genes (23):
STAT1 CTNNB1 APP FN1 YWHAQ TERF2 BRCA1 YWHAZ YWHAH YWHAB GRB2 STAT3 PFAS TERF1 SRC YWHAE YWHAG TPM1 ARHGEF4 ITGA4 SPTBN1 SFN MEF2A

Gene set: Influenza A virus (A/California/04/2009(H1N1)) nonstructural protein 1 (gene: NS1)
